SCHIZOPHRENIA, BIPOLAR DISORDER OR MDD X SEX INTERACTION
Homo sapiens, Enrichr library GWAS Catalog 2025

Set type: genes mapped to variants associated with a trait
Resource: https://www.ebi.ac.uk/gwas

Genes (25):
ADAM12, CARD11, CSRP2, E2F7, FAAH, FBXO28, FTH1, GNA12, INCENP, LRP1B, NAP1L1, NBAS, NCBP3, NSUN4, PGLYRP3, PLPP4, SHC4, TES, TFEC, THAP12, THSD4, TSN, UBE2G1, WNT11, ZPLD1
